microRNA set: Itgb1
Species: Mus musculus
Database: miEAA, miRTarBase mature

microRNAs (4):
mmu-miR-124-3p, mmu-miR-223-3p, mmu-miR-26a-5p, mmu-miR-362-5p
